Clonidine
Homo sapiens, Harmonizome dataset CTD Gene-Chemical Interactions

Link: http://ctdbase.org/detail.go?type=chem&acc=D003000
Set type: chemical
Association: gene-chemical associations by manual literature curation
Measurement: association by literature curation

Genes (31):
ADORA1 ADRA2A ADRA2B ADRA2C APOA1 APOA2 AVP CCL2 CFTR CXCL8 FOS GAL GH1 IFNG IL10 IL1A IL1B IL2 INS NFKB1 NPPA OPRM1 POMC PRL RELA
REN SLC22A1 SLC22A2 SLC22A3 TH TNF
